Organism: Homo sapiens
Source: DSigDB
Evidence: approved drug, PubChem bioassay activity

Targets (2):
- F2 (coagulation factor II, thrombin): Ki 3.1 uM
- F10 (coagulation factor X): Ki 8e-05 uM

Compound: Apixaban
